Organism: Homo sapiens
Source: Enrichr library UK Biobank GWAS v1
Set type: genes mapped to variants associated with a trait
Resource: https://www.ukbiobank.ac.uk/tag/gwas/

Genes (71):
ADGRL2, AHR, ARPP21, AUTS2, BCAP29, BCL11A, BLID, BMPR2, C4orf33, CADM2, CARMIL1, CCDC77, COX8A, CPEB2, CPNE8, CYP1A1, DDX39B, DLGAP2, DOCK1, DPYD, EHBP1, EXOC4, FANCL, FBXL17, FBXO33,
GCKR, GNL1, GOLGA6C, GPR75-ASB3, H2BC11, H2BC13, H2BC5, H4C8, HLA-DQA1, HLA-E, HLA-G, KHDRBS2, LCORL, LINGO2, LRRTM4, MAP6D1, MAT2B, MCHR1, MTERF1, MTRNR2L12, NADK, OLFM4, OR14J1, OR2B2, PLCL1,
POM121L2, POU3F2, PRICKLE2, PRIM2, PSORS1C2, RIT2, RSRC1, SDCCAG8, SKOR2, SLC2A13, SOX6, SPATS2L, TCF4, TENM2, TMEM161B, TRIM27, TSPAN18, VARS1, YPEL4, ZNF322, ZSCAN31

Set: Hot drink temperature 1518
